Organism: Homo sapiens
Source: Human Phenotype Ontology gene annotations

Genes with this phenotype in their diseases (6):
- KCNN3 (potassium calcium-activated channel subfamily N member 3): Zimmermann-Laband syndrome (ORPHA:3473, very rare)
- ZMPSTE24 (zinc metallopeptidase STE24): restrictive dermopathy 1 (OMIM:275210)
- ATP6V1B2 (ATPase H+ transporting V1 subunit B2): Zimmermann-Laband syndrome (ORPHA:3473, very rare)
- COG4 (component of oligomeric golgi complex 4): microcephalic osteodysplastic dysplasia, Saul-Wilson type (OMIM:618150, 13/13)
- KCNH1 (potassium voltage-gated channel subfamily H member 1): Zimmermann-Laband syndrome (ORPHA:3473, very rare)
- LMNA (lamin A/C): restrictive dermopathy 2 (OMIM:619793, 1/2)

Phenotype: Overtubulated long bones
Overconstriction, or narrowness of the diaphysis and metaphysis of long bones.
Identifier: HP:0006391
Parent terms: is a Abnormal long bone morphology
